presumptive ventral mesoderm
Danio rerio, Alliance of Genome Resources curated wild-type expression

Portion of presumptive mesoderm fated to become ventral mesoderm. Determined by fate mapping.

Identifier: ZFA:0001714
Parent terms: is a presumptive mesoderm
Aspect: zebrafish anatomy

Genes expressed here (5):
- bmp2b (bone morphogenetic protein 2b): (Gastrula:Shield, RNA in situ) PMID:22039507
- bmp4 (bone morphogenetic protein 4): (Gastrula:Shield, RNA in situ) PMID:22039507
- cdx4 (caudal type homeobox 4): (Gastrula:Shield, RNA in situ) PMID:28417011; (Gastrula:Germ-ring, RNA in situ) PMID:28417011
- eve1 (even-skipped-like1): (Gastrula:Shield, RNA in situ) PMID:24702307; (Gastrula:Shield, RNA in situ) PMID:29952749
- tbx6 (T-box transcription factor 6): (Gastrula:Germ-ring, RNA in situ) PMID:28417011; (Gastrula:Shield, RNA in situ) PMID:28417011
